Organism: Homo sapiens
Source: DrugCentral

Targets (14):
- BRD4 (bromodomain containing 4): pIC50 7.44; unclassified
- HDAC1 (histone deacetylase 1): pIC50 7; enzyme
- HDAC10 (histone deacetylase 10): inhibitor; mechanism of action; pKi 5.96; enzyme
- HDAC11 (histone deacetylase 11): inhibitor; mechanism of action; pKi 5.96; enzyme
- HDAC2 (histone deacetylase 2): pIC50 7.328; enzyme
- HDAC3 (histone deacetylase 3): pKi 7.604; enzyme
- HDAC4 (histone deacetylase 4): pIC50 6.292; enzyme
- HDAC5 (histone deacetylase 5): inhibitor; pKi 6.26; enzyme
- HDAC6 (histone deacetylase 6): pKi 6.523; enzyme
- HDAC7 (histone deacetylase 7): inhibitor; pKi 5.9; enzyme
- HDAC8 (histone deacetylase 8): inhibitor; pKi 9.82; enzyme
- HDAC9 (histone deacetylase 9): inhibitor; pKi 5.96; enzyme
- NCOR1 (nuclear receptor corepressor 1): pKi 9.82; transcription factor
- NCOR2 (nuclear receptor corepressor 2): pIC50 7.74; transcription factor

Compound: romidepsin
